Gene set: microtubule (GO:0005874)
Species: Caenorhabditis elegans
Database: WormEnrichr library GO Cellular Component AutoRIF
Set type: genes linked to the term through PubMed papers that mention both

Genes (108):
- agef-1 (SEC7 domain-containing protein)
- ajm-1 (Apical junction molecule;Apical junction molecule ajm-1)
- atad-3 (ATPase family AAA domain-containing protein 3)
- atf-6 (Transcription factor atf-6 homolog)
- atg-3 (Ubiquitin-like-conjugating enzyme ATG3)
- atg-7 (Ubiquitin-like modifier-activating enzyme ATG7)
- bas-1 (Aromatic-L-amino-acid decarboxylase)
- ccpp-1 (Cytosolic carboxypeptidase 1)
- cdc-42 (Cell division control protein 42 homolog)
- cdk-1 (Cyclin-dependent kinase 1)
- ced-10 (Ras-related protein ced-10)
- che-11 (WD_REPEATS_REGION domain-containing protein)
- chk-1 (Serine/threonine-protein kinase chk-1)
- chk-2 (Serine/threonine-protein kinase chk-2)
- cls-2 (Protein CLASP-2;TOG domain-containing protein)
- csnk-1 (Casein kinase I gamma)
- cul-2 (Cullin-2)
- cul-3 (Cullin family profile domain-containing protein;Cullin neddylation domain-containing protein;Cullin-3)
- cyk-1 (WAPL domain-containing protein)
- daao-1 (D-amino-acid oxidase)
- daf-16 (Forkhead box protein O)
- dhc-1 (Dynein heavy chain, cytoplasmic)
- dlg-1 (Disks large homolog 1)
- dli-1 (Dynein light intermediate chain)
- dpy-18 (Prolyl 4-hydroxylase subunit alpha-1)
- efa-6 (Exchange factor for Arf-6)
- eif-3.K (Eukaryotic translation initiation factor 3 subunit K)
- eif-3.L (Eukaryotic translation initiation factor 3 subunit L)
- epg-8 (MRG domain-containing protein)
- exc-5 (DH domain-containing protein)
- exc-6 (Excretory canal abnormal protein 6)
- fan-1 (Fanconi-associated nuclease;Fanconi-associated nuclease 1 homolog)
- gip-1 (Gamma tubulin complex component protein N-terminal domain-containing protein;Gamma-tubulin complex component)
- gpr-1 (G-protein regulator 1)
- gsk-3 (Glycogen synthase kinase-3)
- hal-3 (uncharacterized protein)
- hda-6 (Histone deacetylase 6;UBP-type domain-containing protein;histone deacetylase)
- hecd-1 (E3 ubiquitin-protein ligase;E3 ubiquitin-protein ligase hecd-1)
- hsf-1 (Heat shock transcription factor hsf-1)
- inft-2 (FH2 domain-containing protein)
- kin-3 (Casein kinase II subunit alpha)
- klp-15 (Kinesin motor domain-containing protein)
- klp-16 (Kinesin motor domain-containing protein)
- klp-18 (Kinesin motor domain-containing protein)
- klp-7 (Kinesin-like protein)
- let-23 (Receptor tyrosine-protein kinase let-23;receptor protein-tyrosine kinase)
- let-99 (Protein let-99)
- lgg-1 (Protein lgg-1)
- lgg-2 (Protein lgg;Protein lgg-2)
- lig-4 (DNA ligase IV)
- lin-14 (Protein lin-14)
- lin-28 (Protein lin-28)
- lin-41 (Protein lin-41)
- lin-5 (Spindle apparatus protein lin-5)
- map-2 (Methionine aminopeptidase 2)
- maph-1.1 (Microtubule-associated protein homolog maph-1.1)
- mbk-2 (Dual specificity tyrosine-phosphorylation-regulated kinase mbk-2)
- mec-12 (Detyrosinated tubulin alpha-3 chain)
- mec-2 (Band 7 domain-containing protein;Mechanosensory protein 2)
- mec-7 (Tubulin beta-1 chain)
- mei-1 (Meiotic spindle formation protein mei-1)
- mei-2 (Meiotic spindle formation protein 2)
- mel-26 (Protein maternal effect lethal 26;Protein roadkill)
- mes-1 (Protein mes-1)
- mesp-1 (MEiotic SPindle)
- mgl-2 (G-protein coupled receptors family 3 profile domain-containing protein)
- nep-4 (Peptidase M13 C-terminal domain-containing protein)
- nhx-3 (putative Na(+)/H(+) antiporter nhx-3)
- noca-1 (Non-centrosomal microtubule array protein 1)
- nud-2 (Protein nud-2)
- osm-3 (Osmotic avoidance abnormal protein 3)
- osm-6 (Intraflagellar transport protein 52 C-terminal domain-containing protein)
- pek-1 (Eukaryotic translation initiation factor 2-alpha kinase pek-1)
- phy-2 (Prolyl 4-hydroxylase subunit alpha-2)
- pkc-3 (Protein kinase C-like 3)
- pph-6 (Serine/threonine-protein phosphatase 6 catalytic subunit)
- ptl-1 (Microtubule-associated protein)
- ptrn-1 (Patronin (microtubule-binding protein) homolog)
- rad-51 (DNA repair protein RAD51 homolog)
- rfl-1 (NEDD8-activating enzyme E1 catalytic subunit)
- rhr-1 (Ammonium transporter AmtB-like domain-containing protein)
- rhr-2 (Ammonium transporter AmtB-like domain-containing protein)
- slo-1 (BK channel;Calcium-activated potassium channel slo-1)
- sma-5 (Mitogen-activated protein kinase sma-5;Protein kinase domain-containing protein)
- spd-1 (Protein regulator of cytokinesis 1)
- spd-5 (Spindle-defective protein 5)
- src-1 (Tyrosine protein-kinase src-1)
- sun-1 (Sun domain-containing protein 1)
- szy-20 (SUZ domain-containing protein;Suppressor of zyg-1 protein 20)
- tba-1 (Tubulin alpha chain)
- tba-2 (Tubulin alpha-2 chain)
- tba-6 (Tubulin alpha chain)
- tbb-1 (Tubulin beta chain)
- tbb-2 (Tubulin beta-2 chain)
- tbc-16 (Rab-GAP TBC domain-containing protein)
- tpxl-1 (TPX2 domain-containing protein)
- ttll-11 (Tubulin polyglutamylase ttll-11)
- ttll-4 (Tubulin polyglutamylase ttll-4)
- ttll-5 (Tubulin polyglutamylase ttll-5)
- unc-3 (Transcription factor unc-3)
- unc-83 (KASH domain-containing protein;Nuclear migration protein unc-83)
- unc-84 (Nuclear migration and anchoring protein unc-84)
- vab-10 (Calponin-homology (CH) domain-containing protein;GAR domain-containing protein;Microtubule-actin cross-linking factor 1;Nesprin-1;Spectrin beta chain)
- xbp-1 (X-box-binding protein 1)
- Y39G8C.2 (Protein kinase domain-containing protein)
- zyg-1 (putative serine/threonine-protein kinase zyg-1)
- zyg-12 (Zygote defective protein 12)
- zyg-9 (Zygote defective protein 9)
